Organism: Canis lupus familiaris
Source: Gene Ontology annotations
Aspect: cellular component
Evidence codes: IBA biological aspect of ancestor; IEA electronic annotation

Genes annotated directly (6):
- A0A8I3PMJ3: is active in, IBA | located in, IEA
- H1-3 (H1.3 linker histone, cluster member): is active in, IBA
- H1-4 (H1.4 linker histone, cluster member): is active in, IBA
- H1-5 (H1.5 linker histone, cluster member): is active in, IBA
- SP1 (Sp1 transcription factor): is active in, IEA
- TRNP1 (TMF1 regulated nuclear protein 1): colocalizes with, IEA

Genes annotated directly: located in, IEA (32):
ESR1, MYOD1, TRIM24, EXOSC10, KMT2E, UHRF1, CBX2, NR1H4, TBP, SETD5, ICE2, CTR9, POLR2A, RNF2, HIF1A, ICE1, PADI2, CTNNB1, TRIM28, TCF23, JUN, CECR2, DNMT3A, SKIC3, ALKBH1,
A0A8I3Q3X7, AFF4, POU4F2, EXOSC4, ID2, RUVBL2, H1-0

GO term: euchromatin
A dispersed and relatively uncompacted form of chromatin that is in a transcription-competent conformation.
Identifier: GO:0000791
Synonyms: transcriptionally active chromatin
Parent terms: is a chromatin
